GO term: locomotory exploration behavior
Species: Mus musculus
Database: Gene Ontology annotations
Description: The specific movement from place to place of an organism in response to a novel environment.
Identifier: GO:0035641
Parent terms: is a locomotory behavior; is a exploration behavior
Aspect: biological process
Evidence codes: IEA electronic annotation; IGI genetic interaction; IMP mutant phenotype; ISO sequence orthology

Genes annotated directly (24):
- Apoe (apolipoprotein E): involved in, IEA; ISO
- Atp1a2 (ATPase, Na+/K+ transporting, alpha 2 polypeptide): involved in, IMP PMID:20936682
- Bloc1s6 (biogenesis of lysosomal organelles complex-1, subunit 6, pallidin): involved in, IMP PMID:30498428
- Crbn (cereblon): involved in, IMP PMID:29530986
- Crh (corticotropin releasing hormone): acts upstream of or within, IGI with Prkce PMID:17908177
- Crhr1 (corticotropin releasing hormone receptor 1): involved in, ISO
- Dlg4 (discs large MAGUK scaffold protein 4): involved in, IMP PMID:20952458
- Dpp4 (dipeptidylpeptidase 4): acts upstream of or within, IMP PMID:16712972
- Drd4 (dopamine receptor D4): involved in, IMP PMID:10531457
- Fmr1 (fragile X messenger ribonucleoprotein 1): involved in, ISO
- Gad1 (glutamate decarboxylase 1): acts upstream of or within, IMP PMID:24952328
- Grn (granulin): acts upstream of or within, IMP PMID:28728022
- Lrrk2 (leucine-rich repeat kinase 2): involved in, IMP PMID:24464040
- Lsamp (limbic system-associated membrane protein): acts upstream of or within, IMP PMID:18199495
- Myg1 (melanocyte proliferating gene 1): acts upstream of or within, IMP PMID:19818808
- Nlgn2 (neuroligin 2): involved in, IMP PMID:19016888
- Penk (preproenkephalin): involved in, ISO; IEA
- Prkce (protein kinase C, epsilon): acts upstream of or within, IGI with Crh PMID:17908177
- Shank3 (SH3 and multiple ankyrin repeat domains 3): involved in, IMP PMID:21423165; IMP PMID:21558424
- Slc4a10 (solute carrier family 4, sodium bicarbonate cotransporter-like, member 10): acts upstream of or within, IMP PMID:18165320
- Slc4a7 (solute carrier family 4, sodium bicarbonate cotransporter, member 7): involved in, IMP PMID:33321164
- Tnr (tenascin R): acts upstream of or within, IMP PMID:14529817
- Tuba1a (tubulin, alpha 1A): involved in, IMP PMID:22101068
- Ube3a (ubiquitin protein ligase E3A): involved in, ISO
